Regulator: SP3 (Sp3 transcription factor)
Species: Homo sapiens
Database: RegNetwork

Targets (181):
RASSF1, PADI1, TYMP, ITGAV, ATP2A2, TPMT, ABCA1, CD83, MAT2A, TNNC1, GABRA4, CYP11A1, CA9, F2, CETP, E2F1, NPR2, SCT, FGFR3, CDKN2B, LPL, CBS, MUC6, CDKN1A, SLC1A3,
CFTR, SOX18, PLAT, USF2, NOX4, FOXP3, TP53, CDH5, BTK, GIPR, CYP46A1, BSG, FBP1, TIMP2, MUC5AC, TLR2, CXCL1, ERBB2, PADI3, CHRNB4, DNMT3B, MAT2B, MUC4, EXO1, CYP17A1,
MAP3K12, KLK3, HDAC4, SLC9A3, TNF, HDAC2, CD14, ADGRE5, LHB, TGFB1, MAOB, ABCA2, NOS3, OPRM1, APOA1, CYP2F1, KRT16, WHR1, UBC, COL11A2, DKC1, HDAC1, MMP2, BIRC5, PFKP,
LORICRIN, GPD2, ITGAD, IGFBP3, SUMO1, HSD17B1, CYP3A7, HBEGF, DMRT1, EAPP, AGTR1, HMGA2, PIAS1, YY1, IGFBP1, TFF1, TNC, DNMT3A, ACE, MYC, RB1, CTSL, EP300, LCAT, ZBTB7A,
AOX1, GABPA, IGFBP4, SLC9A2, GDF5, UTRN, MYCN, MSH6, LIPE, FBLN1, ALPL, CYP27A1, CNMD, HGF, TIMP1, TCN2, CCND1, USF1, SOCS3, RELA, ACACA, COL1A1, MUC2, CYP26A1, ETF1,
ITGA2, CTSB, CD2AP, TNPO1, F2R, UBE2I, RECK, LTC4S, IRF3, GLP1R, PDGFB, CDKN2A, TFF2, MICB, ID4, RNMT, CENPH, HOXB7, PLAUR, BPI, RET, CDKN2D, POU5F1, MIPEP, GRIN1,
HSD17B2, NKX2-1, COL2A1, CYP1A1, RBBP4, TGFBR2, TGM4, SP1, ESR1, ALOX12, TRA, MET, CALCR, CYP3A5, KDR, RORA, NOL3, F3, SCTR, LAMA1, DNASE2, PGR, KLKB1, CNTN1, CHI3L1,
SLC19A3, NFKB1, VEGFA, CDH2, MIP, IL12B
